Organism: Homo sapiens
Source: RegNetwork

Targets (5):
MNDA OTX2 SOD1 CREBBP EP300

Regulator: HOXB2 (homeobox B2)
